Organism: Mus musculus
Source: Mouse Genome Informatics, Mammalian Phenotype annotations of single-gene genotypes

Genes whose perturbation gives this phenotype (1):
- Lhb (luteinizing hormone beta): Lhb<tm1Kmr>/Lhb<tm1Kmr> PMID:15569941

Further genes annotated to more specific terms (3):
Kl, Lhcgr, Wdr11

Phenotype: small external male genitalia
reduced size of the external masculine genital organs
Identifier: MP:0009202
Synonyms: decreased external male genitalia size; reduced external male genitalia size; small external male genitals; small external male organa genitalia; small external masculine genital organs; small organa genitalia masculina externa
Parent terms: is a abnormal external male genitalia morphology
Child terms with annotated genes: external male genitalia atrophy (2); external male genitalia hypoplasia (1)
